# BL7009 (ZNF768)

Organism: Homo sapiens
Source: Harmonizome dataset NURSA Protein Complexes
Set type: protein complex
Association: protein-protein complex associations by identification of protein in complex recovered using IP-MS
Measurement: protein complex by immuno-precipitation followed by mass spectrometry

Genes (52):
ACTB, C17orf75, DCD, DLAT, EEF1A1, EEF1G, FAM91A1, FHL3, FLNA, H2AC14, H2BC3, HMBOX1, HNRNPU, HSPA1A, HSPA5, HSPA8, HSPB1, IPO7, IPO8, KANK1, KPNB1, LMNA, NPM1, NUCLEOLIN, PCBP1,
PCMT1, PIK3CA, PNKP, RBBP4, RPL7, RPLP1, RPS14, RPS15A, RPS18, RPS28, RPS3, RPS3A, RPS4X, RPS8, RUVBL2, SET, SHROOM3, SMARCC1, SYNCRIP, TMEM200B, TMPO, TOP2A, TRIM21, TUBA1C, TUBB,
ZNF768, ZNF837
